Organism: Mus musculus
Source: miEAA, GO Annotations indirect mature

microRNAs (69):
mmu-miR-669b-5p mmu-miR-376c-3p mmu-miR-1928 mmu-miR-1199-5p mmu-miR-212-5p mmu-miR-10b-5p mmu-miR-669j mmu-miR-329-3p mmu-miR-3473c mmu-miR-10a-5p mmu-miR-669k-3p mmu-miR-223-3p mmu-miR-466a-3p mmu-miR-669h-3p mmu-miR-1843b-5p mmu-miR-706 mmu-miR-149-5p mmu-miR-425-5p mmu-miR-1192 mmu-miR-362-3p mmu-miR-30e-5p mmu-miR-3071-5p mmu-miR-126a-5p mmu-miR-669d-5p mmu-miR-758-3p
mmu-miR-297b-3p mmu-miR-804 mmu-miR-448-3p mmu-miR-590-3p mmu-miR-24-3p mmu-miR-362-5p mmu-miR-467f mmu-miR-222-3p mmu-miR-717 mmu-miR-669m-3p mmu-miR-665-3p mmu-miR-1195 mmu-miR-221-3p mmu-miR-7b-5p mmu-miR-466m-3p mmu-miR-505-3p mmu-miR-3112-5p mmu-miR-743b-3p mmu-miR-466n-3p mmu-miR-466d-3p mmu-miR-743a-3p mmu-miR-340-5p mmu-miR-466o-3p mmu-miR-467g mmu-miR-466i-3p
mmu-miR-466e-3p mmu-miR-28a-5p mmu-miR-669i mmu-miR-5119 mmu-miR-1298-5p mmu-miR-17-5p mmu-miR-3089-5p mmu-miR-694 mmu-miR-128-3p mmu-miR-686 mmu-miR-883b-5p mmu-miR-3097-3p mmu-miR-297a-5p mmu-miR-495-3p mmu-miR-190a-5p mmu-miR-124-3p mmu-miR-339-5p mmu-miR-466f-3p mmu-miR-432

microRNA set: RNA splicing (GO:0008380)
